GO term: glycolipid binding
Species: Mus musculus
Database: Gene Ontology annotations
Description: Binding to a glycolipid, any compound containing one or more monosaccharide residues bound by a glycosidic linkage to a hydrophobic group such as an acylglycerol, a sphingoid, a ceramide (N-acylsphingoid) or a prenyl phosphate.
Identifier: GO:0051861
Parent terms: is a lipid binding; is a carbohydrate derivative binding
Child terms with annotated genes: GPI anchor binding (10); glycosphingolipid binding (12); sulfatide binding (6)
Aspect: molecular function
Evidence codes: IDA direct assay; IEA electronic annotation; IPI physical interaction; ISO sequence orthology; ISS sequence or structural similarity

Genes annotated directly (8):
- Clec4e (C-type lectin domain family 4, member e): enables, IPI with trehalose 6,6'-dimycolate PMID:20008526
- Clec4f (C-type lectin domain family 4, member f): enables, IDA PMID:23762286
- Cln3 (CLN3 lysosomal/endosomal transmembrane protein, battenin): enables, ISS; IEA; ISO
- Gltp (glycolipid transfer protein): enables, ISS; IEA; ISO
- Hmgb1 (high mobility group box 1): enables, ISO
- Hspa2 (heat shock protein family A (Hsp70) member 2): enables, IDA PMID:9337084
- Plekha8 (pleckstrin homology domain containing A8): enables, ISS; IEA; ISO
- Sell (selectin, lymphocyte): enables, ISO

Complexes and other annotated entities (1):
- Tenascin-R complex: enables, IPI PMID:9169525

Further genes annotated to more specific terms (26):
Ceacam2 Cel Clip3 Cln6 Dpep1 Epdr1 Fcgr4 Gpaa1 Il2 Lama1 Lamb1 Lamc1 Lyn Mag Manf Pigt Pigu Ppt1 Psap Raet1d Rtn4r Thy1 Tpp1 Trem2 Ulbp1
Vnn1
